Organism: Mus musculus
Source: miEAA, miRTarBase mature

microRNAs (6):
mmu-miR-15a-5p, mmu-miR-541-5p, mmu-miR-543-3p, mmu-miR-297a-5p, mmu-miR-340-5p, mmu-miR-362-5p

microRNA set: Sv2a
